Organism: Homo sapiens
Source: Enrichr library lncHUB lncRNA Co-Expression
Set type: genes whose expression correlates most with the named gene across public RNA-seq samples
Resource: https://amp.pharm.mssm.edu/lnchub/

Genes (100):
- ADGRE2 (adhesion G protein-coupled receptor E2)
- AGO4 (argonaute RISC component 4)
- ANKRD28 (ankyrin repeat domain 28)
- ARID1B (AT-rich interaction domain 1B)
- ARL17A (ARF like GTPase 17A)
- ARL17B (ARF like GTPase 17B)
- ARMH1 (armadillo like helical domain containing 1)
- ATG16L2 (autophagy related 16 like 2)
- ATP8B4 (ATPase phospholipid transporting 8B4 (putative))
- AZU1 (azurocidin 1)
- BAHCC1 (BAH domain and coiled-coil containing 1)
- BTBD18 (BTB domain containing 18)
- C11orf21 (chromosome 11 open reading frame 21)
- CARD8 (caspase recruitment domain family member 8)
- CCDC200 (coiled-coil domain containing 200)
- CCDC62 (coiled-coil domain containing 62)
- CD33 (CD33 molecule)
- CD96 (CD96 molecule)
- CDK6 (cyclin dependent kinase 6)
- CHST12 (carbohydrate sulfotransferase 12)
- CNTRL (centriolin)
- CSF3R (colony stimulating factor 3 receptor)
- CTSW (cathepsin W)
- DENND3 (DENN domain containing 3)
- DNAH1 (dynein axonemal heavy chain 1)
- DOCK2 (dedicator of cytokinesis 2)
- EBLN2 (endogenous Bornavirus like nucleoprotein 2)
- FAM186B (family with sequence similarity 186 member B)
- GAB3 (GRB2 associated binding protein 3)
- GAPT (GRB2 binding adaptor protein, transmembrane)
- GFI1 (growth factor independent 1 transcriptional repressor)
- GOLGA8H (golgin A8 family member H)
- GOLGA8K (golgin A8 family member K)
- GOLGA8N (golgin A8 family member N)
- GOLGA8O (golgin A8 family member O)
- GOLGA8Q (golgin A8 family member Q)
- GOLGA8R (golgin A8 family member R)
- GOLGA8T (golgin A8 family member T)
- GPR174 (G protein-coupled receptor 174)
- GRIFIN (galectin-related inter-fiber protein)
- HSH2D (hematopoietic SH2 domain containing)
- INPP5D (inositol polyphosphate-5-phosphatase D)
- ITGA4 (integrin subunit alpha 4)
- KMT2A (lysine methyltransferase 2A)
- KMT2D (lysine methyltransferase 2D)
- LINGO3 (leucine rich repeat and Ig domain containing 3)
- LRRC37A (leucine rich repeat containing 37A)
- LRRC37A2 (leucine rich repeat containing 37 member A2)
- LRRC37B (leucine rich repeat containing 37B)
- MACROH2A1 (macroH2A.1 histone)
- MIS18BP1 (MIS18 binding protein 1)
- MPHOSPH9 (M-phase phosphoprotein 9)
- MPO (myeloperoxidase)
- MYB (MYB proto-oncogene, transcription factor)
- NCKAP1L (NCK associated protein 1 like)
- NFE2 (nuclear factor, erythroid 2)
- NKTR (natural killer cell triggering receptor)
- NPIPB5 (nuclear pore complex interacting protein family member B5)
- NPIPB6 (nuclear pore complex interacting protein family member B6)
- NPIPB8 (nuclear pore complex interacting protein family member B8)
- NPIPB9 (nuclear pore complex interacting protein family member B9)
- NUTM2G (NUT family member 2G)
- OGT (O-linked N-acetylglucosamine (GlcNAc) transferase)
- P2RX1 (purinergic receptor P2X 1)
- P2RY8 (P2Y receptor family member 8)
- PARVG (parvin gamma)
- PIK3R6 (phosphoinositide-3-kinase regulatory subunit 6)
- PIKFYVE (phosphoinositide kinase, FYVE-type zinc finger containing)
- PRAM1 (PML-RARA regulated adaptor molecule 1)
- PRSS57 (serine protease 57)
- RAB37 (RAB37, member RAS oncogene family)
- RAB44 (RAB44, member RAS oncogene family)
- RASGRP2 (RAS guanyl releasing protein 2)
- RGL4 (ral guanine nucleotide dissociation stimulator like 4)
- RGS18 (regulator of G protein signaling 18)
- RNF24 (ring finger protein 24)
- S100Z (S100 calcium binding protein Z)
- SEC31B (SEC31 homolog B, COPII component)
- SLC22A16 (solute carrier family 22 member 16)
- SPDYE21 (speedy/RINGO cell cycle regulator family member E21)
- SPDYE6 (speedy/RINGO cell cycle regulator family member E6)
- SPDYE8 (speedy/RINGO cell cycle regulator family member E8)
- SPDYE9 (speedy/RINGO cell cycle regulator family member E9)
- SPN (sialophorin)
- TAS2R10 (taste 2 receptor member 10)
- TEC (tec protein tyrosine kinase)
- TEX52 (testis expressed 52)
- TSPAN32 (tetraspanin 32)
- TSPOAP1 (TSPO associated protein 1)
- TSSK4 (testis specific serine kinase 4)
- TXK (TXK tyrosine kinase)
- VSTM1 (V-set and transmembrane domain containing 1)
- ZMYM6 (zinc finger MYM-type containing 6)
- ZNF169 (zinc finger protein 169)
- ZNF439 (zinc finger protein 439)
- ZNF445 (zinc finger protein 445)
- ZNF609 (zinc finger protein 609)
- ZNF660 (zinc finger protein 660)
- ZNF70 (zinc finger protein 70)
- ZNF852 (zinc finger protein 852)

Gene list: LINC02175
